microRNA set: FGF1
Species: Homo sapiens
Database: miEAA, miRTarBase mature

microRNAs (25):
hsa-miR-6855-3p, hsa-miR-589-3p, hsa-miR-326, hsa-miR-7-5p, hsa-miR-302b-5p, hsa-miR-130b-5p, hsa-miR-4513, hsa-miR-4773, hsa-miR-6857-3p, hsa-miR-4439, hsa-miR-6819-3p, hsa-miR-186-3p, hsa-miR-500b-3p, hsa-miR-6728-3p, hsa-miR-6069, hsa-miR-1295b-5p, hsa-miR-6877-3p, hsa-miR-124-3p, hsa-miR-943, hsa-miR-4753-3p, hsa-miR-7109-3p, hsa-miR-1912-3p, hsa-miR-526b-5p, hsa-miR-3136-5p, hsa-miR-302d-5p
